# integrated stress response signaling

Organism: Gallus gallus
Source: Gene Ontology annotations
Aspect: biological process
Evidence codes: IEA electronic annotation

The series of molecular signals generated in response to diverse stress stimuli required to restore cellular homeostasis. The core event in this pathway is the phosphorylation of eIF2 alpha by one of four members of the eIF2a kinase family (EIF2AK1/HRI, EIF2AK2/PKR, EIF2AK3/PERK and EIF2AK4/GCN2), which leads to a decrease in global protein synthesis and the induction of selected genes, including the transcription factor ATF4, that together promote cellular recovery.

Genes annotated directly: involved in, IEA (4):
- ATF4 (activating transcription factor 4)
- EIF2AK1 (eukaryotic translation initiation factor 2 alpha kinase 1)
- OMA1 (OMA1 zinc metallopeptidase)
- QRICH1 (glutamine rich 1)

Further genes annotated to more specific terms (9):
DELE, EIF2AK3, EIF2AK4, EIF2S1, GCN1, IMPACT, NFE2L2, RPAP2, UBR4

Identifier: GO:0140467
Parent terms: is a cellular response to stress; is a intracellular signaling cassette
Child terms with annotated genes: PERK-mediated unfolded protein response (6); HRI-mediated signaling (6); GCN2-mediated signaling (3)
